Organism: Homo sapiens
Source: miEAA, GO Annotations indirect mature

microRNAs (195):
hsa-miR-107 hsa-miR-103a-2-5p hsa-miR-215-5p hsa-miR-3615 hsa-miR-3127-3p hsa-miR-335-5p hsa-miR-1237-5p hsa-miR-27b-3p hsa-miR-19a-3p hsa-miR-4692 hsa-miR-944 hsa-miR-128-2-5p hsa-miR-942-5p hsa-miR-4748 hsa-miR-3685 hsa-miR-6875-3p hsa-let-7b-3p hsa-miR-128-3p hsa-miR-4310 hsa-miR-27a-3p hsa-miR-548ar-3p hsa-miR-4464 hsa-miR-7114-5p hsa-miR-6800-5p hsa-miR-92a-3p
hsa-miR-20a-5p hsa-miR-637 hsa-miR-5692c hsa-miR-6780a-3p hsa-miR-92b-3p hsa-let-7a-3p hsa-miR-574-5p hsa-miR-770-5p hsa-miR-2681-5p hsa-miR-6773-5p hsa-miR-4751 hsa-miR-490-5p hsa-miR-203a-3p hsa-miR-7854-3p hsa-miR-888-5p hsa-miR-135a-5p hsa-miR-4787-3p hsa-miR-7160-5p hsa-miR-6877-5p hsa-miR-384 hsa-miR-5582-3p hsa-miR-19b-3p hsa-miR-200c-3p hsa-miR-6724-5p hsa-miR-6881-3p
hsa-miR-4432 hsa-miR-6134 hsa-miR-181a-5p hsa-miR-4712-5p hsa-miR-2054 hsa-miR-675-3p hsa-miR-100-3p hsa-miR-361-3p hsa-miR-26b-5p hsa-miR-5692b hsa-miR-302c-3p hsa-miR-6817-3p hsa-miR-194-5p hsa-miR-6507-3p hsa-miR-5047 hsa-miR-4659a-3p hsa-miR-5571-5p hsa-miR-892c-3p hsa-miR-4666a-5p hsa-miR-548u hsa-miR-4753-5p hsa-miR-5088-3p hsa-miR-135b-5p hsa-miR-6802-5p hsa-miR-128-1-5p
hsa-miR-4282 hsa-miR-1224-5p hsa-miR-1277-5p hsa-miR-466 hsa-miR-577 hsa-miR-4488 hsa-miR-6831-5p hsa-miR-302d-5p hsa-miR-374b-5p hsa-miR-6749-3p hsa-miR-4666a-3p hsa-miR-381-3p hsa-miR-511-3p hsa-miR-548c-3p hsa-miR-6787-3p hsa-miR-374a-5p hsa-miR-6516-5p hsa-miR-101-3p hsa-miR-20b-5p hsa-miR-297 hsa-miR-6848-5p hsa-miR-4772-3p hsa-miR-221-3p hsa-miR-6890-3p hsa-miR-130a-3p
hsa-miR-519d-3p hsa-miR-148b-3p hsa-miR-4761-5p hsa-miR-4501 hsa-miR-21-5p hsa-miR-4263 hsa-miR-4768-5p hsa-miR-125b-1-3p hsa-miR-1304-3p hsa-miR-6509-5p hsa-miR-296-5p hsa-miR-548f-3p hsa-miR-4326 hsa-miR-4505 hsa-miR-4799-5p hsa-miR-223-5p hsa-miR-329-5p hsa-miR-5004-5p hsa-miR-93-3p hsa-miR-489-3p hsa-miR-134-3p hsa-miR-520h hsa-miR-4684-5p hsa-miR-4693-5p hsa-miR-17-5p
hsa-miR-100-5p hsa-miR-6893-5p hsa-let-7f-1-3p hsa-miR-7-5p hsa-miR-548e-3p hsa-miR-181c-5p hsa-miR-548az-3p hsa-miR-5787 hsa-miR-4676-3p hsa-miR-6756-3p hsa-miR-1304-5p hsa-miR-452-5p hsa-miR-3927-3p hsa-miR-7161-5p hsa-miR-4731-5p hsa-miR-5011-5p hsa-miR-377-3p hsa-miR-181d-5p hsa-miR-6833-3p hsa-miR-4690-5p hsa-miR-6873-3p hsa-miR-7156-3p hsa-miR-5589-3p hsa-miR-940 hsa-miR-4451
hsa-miR-3924 hsa-miR-7157-5p hsa-miR-1301-3p hsa-miR-32-5p hsa-miR-198 hsa-miR-3973 hsa-miR-196b-5p hsa-miR-4716-5p hsa-miR-4659b-3p hsa-miR-670-5p hsa-miR-98-3p hsa-miR-8070 hsa-miR-196a-5p hsa-miR-545-5p hsa-miR-29b-1-5p hsa-miR-126-3p hsa-miR-4697-5p hsa-miR-153-3p hsa-miR-103a-3p hsa-miR-23b-3p hsa-miR-106b-5p hsa-miR-141-3p hsa-miR-6808-5p hsa-miR-181b-5p hsa-miR-4514
hsa-miR-576-5p hsa-miR-550b-3p hsa-miR-520g-3p hsa-miR-5087 hsa-miR-190a-3p hsa-miR-300 hsa-miR-877-5p hsa-miR-6800-3p hsa-miR-6867-5p hsa-miR-192-5p hsa-miR-129-5p hsa-miR-548a-3p hsa-miR-369-3p hsa-miR-140-3p hsa-miR-93-5p hsa-miR-7110-3p hsa-miR-302b-5p hsa-miR-6846-5p hsa-miR-567 hsa-miR-6736-3p

microRNA set: lymphatic endothelial cell differentiation (GO:0060836)
